Organism: Homo sapiens
Source: Human Reference Atlas ASCT+B tables
Organ: large intestine
References: PMID:2618659; https://doi.org/10.1111/j.1440-1827.1989.tb02421.x; PMID:12969318; https://doi.org/10.1034/j.1600-065x.2003.00072.x

Gene markers (3):
chromogranin A, INSM1, synaptophysin

Protein markers (3):
chromogranin A, INSM1, synaptophysin

Cell type: neuroendocrine cell, large intestine
Located in: lamina propria
